# RO4503319-000

Organism: Homo sapiens
Source: Probes & Drugs

Targets (4):
- CDC42 (cell division cycle 42): inhibitor; biochemical pActivity 5.89
- DCTPP1 (dCTP pyrophosphatase 1): inhibitor; biochemical pActivity 5.88
- AKT2 (AKT serine/threonine kinase 2): inhibitor; biochemical pActivity 5.61
- IRAK4 (interleukin 1 receptor associated kinase 4): inhibitor; biochemical pActivity 5.74
